# presumptive scutellum

Organism: Drosophila melanogaster
Source: Alliance of Genome Resources curated wild-type expression

Region of the wing disc that will develop into the scutellum.

Genes expressed here (2):
- puc (puckered): (third instar larval stage, in situ reporter) PMID:12324941
- klu (klumpfuss): (third instar larval stage, in situ reporter) PMID:9272953

Identifier: FBbt:00007639
Parent terms: is a anlage; is a cuboidal/columnar epithelium; part of mesothoracic tergum primordium
